Organism: Homo sapiens
Source: ChEA3, ARCHS4 co-expression library
Content: the 300 genes whose expression follows the factor's most closely across public RNA-seq samples

Co-expressed genes (300):
CFAP69, HTN1, CCDC122, TIGD1, CCDC169, NXNL2, ADAM32, FAM228B, INTU, FBXO15, WTIP, TMEM212, FRK, KCNV1, SPATA6L, ASB3, CCDC125, SHISA9, AKR1B15, CLN5, GADL1, PCDHA4, WDPCP, RPAP2, TRAPPC3L,
ACOT11, FSIP2, ZNF471, TPH2, OLA1P3, MIPOL1, ZSCAN30, GALR1, TEX9, TMEM182, LDHAL6CP, ABCA9, SPTLC3, ADAMTSL3, CYP46A1, ODF2L, MCF2L2, HELB, EFCAB6, KIR3DX1, ASPA, ATP9B, B4GALNT2, INO80C, IGFL4,
EPPIN, FAM221A, TCAF2, ASTN2, CYSLTR1, HTRA4, KIAA1328, SRD5A1, ZNF37A, ZNF670-ZNF695, ZNF37BP, DELEC1, SULT1B1, ATP10B, AP4S1, CCDC144A, MYLK3, TTC7B, POTEC, SZT2, PKD1L2, FGF13, SLFN12L, GLIPR1L2, MPV17L,
ZBTB8B, APOL4, WHAMMP3, HNRNPA1P54, TCF23, CA5A, DYNAP, LHFPL5, CYB5R5, ZNF562, CCDC30, ANKRD20A3P, ZNF891, STK33, NPFFR1, PPP5D1P, TMC2, EFCAB3, ZNF519, EYS, FCRL5, KCNE4, ZDHHC15, TOGARAM2, ZNF774,
PATE4, GSTO2, SFT2D2, ALPK1, FOXL2NB, RDH16, SLC14A2, GPR137C, MYORG, CYB5R4, CAPS2, ZNF793, NPAP1, SLC22A25, DDHD1, ZNF713, PARP15, ORC4, HYKK, ZNF382, OR7D2, EFCAB12, KCNB1, REXO1L1P, LCLAT1,
U2AF2, ANKRD20A8P, NEDD4, TCTN1, XRCC2, ERVW-1, KIF6, CFAP54, TRIM73, HCAR1, GTF2IP7, PRDM5, CA5B, RASEF, PUS7L, SCART1, HTN3, EFHC1, ANKLE1, FAM47E, KIAA2012, SHC4, DMAC2L, RILPL1, ANKRD20A19P,
TSLIG3C, AGO3, CFAP92, F2RL3, OR11A1, TBC1D32, ACBD7, CCDC90B, ALG11, ABCC9, BLOC1S6, CCDC144BP, HLA-L, MORC4, RPS6KA5, APH1A, GRAMD4P3, GABPB2, IQCF3, SULT1C5P, CYP27C1, RGPD5, BCAS4, MTO1, RAB35,
KLRD1, ADGRD2, FBXO48, NOS1, ZNF280D, ATXN7L3, ZNF431, MBD5, UNC80, WFDC1, ZNF480, ZNF674, PCDHB1, LRRC57, ANKRD36BP2, GANAB, HSD17B2, GSG1, PRPF19, CATSPERG, PCDHGA8, MAS1, C5AR2, NACC1, FAM227A,
TRAF7, KYNU, UGGT2, PPIAL4G, HDGF, SFXN2, SZRD1, CNKSR3, OPRM1, DPY19L2P2, ZNF383, ASB4, HNRNPL, GTF2IRD2, XAF1, GLB1L3, TMEM45A, ZNF26, ZNF506, ZNF556, DRC8, ZNF780A, ARHGAP28, NUGGC, BAG6,
TLCD2, MGAT4C, MORN3, SLC35E3, CYP3A5, GNB1, TEX35, IZUMO2, MOGS, FBXO24, ZNF829, ZNF445, PXMP4, UPF1, USP5, PRKCSH, GK5, SLC27A5, PGBD4, TMEM213, CFAP221, PGBD2, PDE11A, TTC34, METTL21A,
NFE2L1, TMEM192, MOGAT3, ZNF99, INSL6, TCEANC2, TRMT9B, OPRD1, LRRC74B, ISY1-RAB43, RGSL1, PCBD2, ZNF716, EPB41L4A, KLF8, PRDM7, YKT6, MAGI2, LRRC59, WHAMMP2, ZNF665, CHMP4B, GYG2P1, TMEM236, NELFB,
POLN, TMEM266, TRIM28, EIF4G1, CEP43, OPHN1, ATP1A4, N4BP2L2, SDF4, HLA-DQA1, RNFT2, ZNF8, CDKL5, TPTE2P2, PRRC2A, PEAK1, CSPG4P12, ZNF675, ZNF667, HINFP, STPG1, P2RX5-TAX1BP3, REV3L, PDZD7, CATSPERB

Transcription factor: POU5F2 (POU domain class 5, transcription factor 2)
